Organism: Homo sapiens
Source: Enrichr library huMAP
Set type: proteins that physically interact with the named protein or belong to its complex
Resource: http://proteincomplexes.org/

Genes (73):
NOP58, RPS25, RPS3, RPS27A, RPL11, RPL27, HNRNPU, NAP1L1, SSB, NACA2, G3BP2, EEF2, RPSA, NHP2, SLC25A5, NPM1, RPS5, RPL15, RPL7A, RPS23, ZNF622, RPL10A, RPS20, YBX1, RPS14,
SRPK1, RPL36, IGF2BP1, RPL12, RPL13, RPS3A, RPL23A, RPL3L, TUFM, RPL35A, RPL30, RPL24, RPL3, RPL35, RPL18, EIF3B, BTF3, RPS27, RPL39, RPL27A, FBL, RPS4X, HSP90AB1, RPL22, G3BP1,
EEF1A1, RPS12, RPS13, FAU, RPS15A, RPL34, NSUN2, RPL7, EBNA1BP2, RPL21, RPS9, RPL10, RPL6, PABPC1, RPL14, RPLP0, RPS8, RPLP2, HNRNPC, RPS7, SRP14, RBM34, SND1

Gene set: RPL9
